Disease: Waardenburg syndrome type 4B
Species: Mus musculus
Database: Rat Genome Database disease ontology annotations
Description: A Waardenburg syndrome characterized by pigmentary abnormalities of the hair, skin, and eyes, congenital sensorineural hearing loss, and Hirschsprung disease that has material basis in homozygous and heterozygous mutation in the EDN3 gene on chromosome 20q13.
Identifier: DOID:0110954
Synonyms: Waardenburg syndrome type IVB; Waardenburg syndrome with Hirschsprung disease type 4B; WS4B
Parent terms: is a Waardenburg Syndrome Type 4
Evidence codes: IAGP association of genotype and phenotype; ISO sequence orthology

Genes annotated directly (1):
- Edn3 (endothelin 3): IAGP from MouseDO; ISO from CTD; ISO from ClinVar PMID:24033266 | susceptibility, ISO from OMIM
